Prostate_Zhou09_23genes
Homo sapiens, GeneSigDB

Table 3. Gene expression downregulated by inhibition of AMPK

Tissue: Prostate
Study organism: Human
Platform: affy_U133Plus2
Source paper: PMID 19347029, Table31

Genes (21):
EGLN3, RGS2, PTPRR, MATN2, EGF, LMO4, OPHN1, GJB2, BIRC3, GSTA2, PSMB8, PLA2G2A, LITAF, MAGEA4, CDH3, MMP16, RND3, ACKR3, BTG1, TP53TG3, TNFSF15
